Organism: Homo sapiens
Source: ChEA3 tissue library, lymphatic
Content: genes co-expressed with the factor in samples of this tissue

Co-expressed genes (300):
ZFP36, CSRNP1, JUNB, FOS, PPP1R15A, EGR1, IER2, NR4A1, DUSP1, KLF6, ATF3, JUN, SBDSP1, KLF11, GOLGA6L4, KLF4, RNF139, PER1, OXGR1, KLF10, NFKBIZ, TAMALIN, ZFAND5, JUND, TIPARP,
CH507-42P11.8, ANGPTL5, KLF2, MATN2, SERTAD1, CXCL2, PENK, SOCS3, RP11-481H12.1, DOK5, APOLD1, CFD, KLF9, NR4A3, IFRD1, METTL24, PLK3, DNAJC18, CCN3, NAP1L5, RIPPLY2, SPRY1, AC092718.1, MMP28, GADD45B,
TUBAL3, OMD, PI16, MYOCD, YPEL5, AQP1, GDF3, SBDS, SORBS1, HMGCLL1, MYLIP, SCARA5, OGN, ADAMTS1, H1-9P, ATP1A2, TNMD, MFAP4, TSPAN2, AOC3, MYOC, FMOD, CPXM2, SELP, HSD17B11,
ACKR4, ENTREP1, UBC, SLC1A7, RAMP2, JAM2, ID4, SCN3B, CHMP1B, MFAP5, MGP, DPT, CCDC3, PTGS2, PDLIM3, FOSL2, ECM2, PLN, FAM180B, MOB2, RP11-408P14.1, FILIP1L, CNN1, OSR2, ANXA1,
DCAF12L2, NFKBIA, STING1, DDIT3, GLT8D2, CRYAB, RP11-309L24.6, PLAC9, THBD, KCNS2, SPEG, HMGB3P10, NTN1, GSN, CCL8, ADAM33, MPP7, JPH2, THBS4, LMX1A, LCN6, HERC2P9, PRRT2, EDIL3, NTRK3,
RPE65, ZSCAN4, HOXC12, ACKR3, NR4A2, AC108448.2, ANGPTL1, RGS1, NEXN, TSC22D3, PRELP, AC074141.1, LHFPL6, FHL1, MCL1, DMRT3, ACTG2, ST8SIA6, RAMP3, CYP4X1, LRRC70, EMP1, SFRP1, NFIL3, NPAS4,
YBX2, RAB9B, CRIP1, RPL9P31, PPP1R15B, HUS1B, NLRP3, SMOC2, PLA2G4A, PLCXD3, CPE, CASQ2, TPM2, TMEM35A, FHL5, CTSK, IRAG1, FBLN7, TMEM47, CCN5, AC003682.17, CDK15, FXYD1, GSTA3, TMOD1,
RP11-779O18.2, DAB1, AMZ2P1, PLCB4, AC118758.1, GPR17, SRSF7, CXCL14, TNFAIP3, C1QTNF2, ANKRD29, ITGB1BP1, CAMK2G, KBTBD2, TLE1P1, ITIH5, RASL12, BDH2, CTB-50E14.5, CALCOCO1, LMOD1, FZD7, CHSY1, FRY, DES,
GASK1A, MAOB, GDF10, SMIM19, IL33, FBLN2, PNCK, TGFB3, RP11-169D4.3, C1QTNF7, EGR3, RPL7P19, PCOLCE2, AMIGO2, TSPAN7, TNXB, ARID5A, PODN, PTGER4, NTS, RP11-566K19.9, EGR2, POPDC2, MSRB3, NDEL1,
ARLN, RCAN1, PPP1R12B, ITGA7, SOD3, GNAL, EIF4A3, MT1M, AC018738.2, CLEC3B, TSPYL2, ADGRL3, DHRS12, PHYHIP, CSDC2, GDF6, MEDAG, KCNK7, DUSP8, TPPP3, HTR2A, APCDD1, RNF122, HSPB7, ABCA10,
HPSE2, C1QTNF1, SGK1, C11orf96, CFL2, PLA2G5, ZNF331, RBM24, SLMAP, RP11-20O24.1, SPARCL1, SELENOW, SCN4B, ROBO3, ALDH1A2, RP11-693N9.2, RP11-345J13.1, ADGRB1, CH17-140K24.8, DBNDD2, H3-3B, PCDHB4, TMEM252, MAP1LC3B, TENT5B,
GOLGA6L5P, FILIP1, SLC26A10P, CDC37L1, GSTM5, GPC3, XG, BTG2, RGS2, SGCA, DCN, PTGIS, ATF4, NR1H2, SLC25A47, MYLK, DSTN, CAP2, TCEAL1, CRTAP, CHRDL1, TRIM3, CD69, LMBRD1, INPP1

Transcription factor: FOSB (FosB proto-oncogene, AP-1 transcription factor subunit)
